# GOBP_NEGATIVE_REGULATION_OF_NLRP3_INFLAMMASOME_COMPLEX_ASSEMBLY

Organism: Homo sapiens
Source: MSigDB 2026.2.Hs, GO biological process

negative regulation of NLRP3 inflammasome complex assembly

Members (18):
ABHD17A ABHD8 CARD8 CPTP CSNK1A1 FAM120A FBXL2 HSPA8 IRGM LAMP2 MEFV NLRC3 PYDC2 TREM2 TRIM31 TRIM65 ZDHHC12 ZNFX1

Exact source: GO:1900226
